Elvitegravir
Homo sapiens, DSigDB

Evidence: text mining of abstracts

Genes named with it (6):
- CD4 (CD4 molecule): PMID 22095518, 25038359, 24710918, 22015077, 23667513, 21412057
- CYGB (cytoglobin): PMID 24982751, 24065329, 23425052, 20040702, 21348537, 23824675
- HLP (hyperkeratosis lenticularis perstans): PMID 23616950, 24550332, 24347095, 23413040, 22748590, 20040702
- NUP155 (nucleoporin 155): PMID 22450969, 21807982, 23242340, 24710029, 22989757, 24145878
- SIGLEC7 (sialic acid binding Ig like lectin 7): PMID 22980926, 23413196, 23413196, 20698725, 23620062, 23620062
- SRY (sex determining region Y): PMID 23392460, 23337366, 21412057, 24375014, 22849516, 23187937
